BIOCARTA_NFAT_PATHWAY
Homo sapiens, MSigDB C2, Enrichment Map gene sets

Genes (41):
- CAMK4 (calcium/calmodulin dependent protein kinase IV)
- CTF1 (cardiotrophin 1)
- MAPK1 (mitogen-activated protein kinase 1)
- CALR (calreticulin)
- NKX2-5 (NK2 homeobox 5)
- HAND1 (heart and neural crest derivatives expressed 1)
- EDN1 (endothelin 1)
- RAF1 (Raf-1 proto-oncogene, serine/threonine kinase)
- PRKACG (protein kinase cAMP-activated catalytic subunit gamma)
- CREBBP (CREB binding lysine acetyltransferase)
- HRAS (HRas proto-oncogene, GTPase)
- HAND2 (heart and neural crest derivatives expressed 2)
- PIK3CA (phosphatidylinositol-4,5-bisphosphate 3-kinase catalytic subunit alpha)
- GSK3B (glycogen synthase kinase 3 beta)
- F2 (coagulation factor II, thrombin)
- MAPK3 (mitogen-activated protein kinase 3)
- NFATC1 (nuclear factor of activated T cells 1)
- ACTA1 (actin alpha 1, skeletal muscle)
- HBEGF (heparin binding EGF like growth factor)
- MYH2 (myosin heavy chain 2)
- RPS6KB1 (ribosomal protein S6 kinase B1)
- CAMK1 (calcium/calmodulin dependent protein kinase I)
- NFATC3 (nuclear factor of activated T cells 3)
- CAMK1G (calcium/calmodulin dependent protein kinase IG)
- PRKAR1B (protein kinase cAMP-dependent type I regulatory subunit beta)
- NFATC4 (nuclear factor of activated T cells 4)
- PRKAR1A (protein kinase cAMP-dependent type I regulatory subunit alpha)
- FGF2 (fibroblast growth factor 2)
- PIK3R1 (phosphoinositide-3-kinase regulatory subunit 1)
- IGF1 (insulin like growth factor 1)
- MAP2K1 (mitogen-activated protein kinase kinase 1)
- PPP3CA (protein phosphatase 3 catalytic subunit alpha)
- NFATC2 (nuclear factor of activated T cells 2)
- MAPK8 (mitogen-activated protein kinase 8)
- MEF2C (myocyte enhancer factor 2C)
- GATA4 (GATA binding protein 4)
- NPPA (natriuretic peptide A)
- PPP3CC (protein phosphatase 3 catalytic subunit gamma)
- MAPK14 (mitogen-activated protein kinase 14)
- CALM1 (calmodulin 1)
- CSNK1A1 (casein kinase 1 alpha 1)
